cap-dependent translation initiation factor activity
Gallus gallus, Gene Ontology annotations

A translation initiation factor activity that enables the recognition and binding to the 7-methylguanosine cap structure at the 5' end of eukaryotic mRNAs, promoting ribosome recruitment and assembly and translation initiation in a cap-dependent manner.

Identifier: GO:0160296
Parent terms: is a translation initiation factor activity
Aspect: molecular function
Evidence codes: IEA electronic annotation

Genes annotated directly (1):
- EIF2S1 (eukaryotic translation initiation factor 2 subunit alpha): enables, IEA
